# RAX2 (retina and anterior neural fold homeobox 2)

Organism: Homo sapiens
Source: ChEA3 tissue library, colon
Content: genes co-expressed with the factor in samples of this tissue

Co-expressed genes (300):
LRTM3, GRM1, DYNAP, TGM5, TP63, ABCC9, CASP14, AC063976.7, RP11-402K9.1, C2CD3, NXNL2, TEX35, OR11A1, HSP90AB7P, ANKRD20A8P, FBXO15, PGBD2, ORC6, ZKSCAN3, ZC3H11D, AC004076.7, SPTLC3, BSND, TRAPPC3L, PCDHA4,
ERVW-1, CTD-2062F14.2, TCAF2, CFAP69, OPHN1, CCDC144A, SCRG1, ANKRD7, ADAM32, RGSL1, SULT1C5P, OR4N3P, CGA, ZNF493, GLIPR1L2, SPATA6L, ACADL, RP5-1000K24.2, GPR137C, FGF13, SLC1A6, L2HGDH, CYP4F8, SRD5A1, IQCF3,
RPS4XP5, AP002962.1, TPH2, ZNF780A, CCDC169, CFAP251, RP11-386I23.1, KCNV1, RP11-678L1.1, TPRXL, CYP46A1, RP11-484L7.1, RP11-58E21.1, ZFP42, LINC02898, CSMD3, EFCAB6, TBC1D7, RP11-99A14.1, GLB1L3, CACNB4, OR10T1P, XKR5, ARMC10, TMC2,
GNRHR2, HTRA4, DNAJB7, SLC7A14, TOGARAM2, PARP15, NTRK3, CFL1P1, FAM186A, TCTN1, RP11-358L22.2, SLITRK5, RP11-526D8.7, CCL16, SERPINB10, CYP4Z1, CTD-2568A17.1, OPRM1, CHRNB4, AVL9, CPAMD8, RP11-574M7.1, CNTNAP3P5, PPP5D1P, BEND6,
ZNF480, GUCA1C, RP11-453N18.1, OR7A5, GTF2IP7, GBP1P1, BTBD7P1, TECRL, CACNA1A, ANKRD20A3P, PLA2G2C, PRDM14, TMPRSS11B, TMEM213, AC073333.1, ADAMTS16, PLA2G4D, DNAH11, ZNF826P, ZNF37BP, PLEKHA5, RP11-583F2.1, CYB5R5, KIR3DX1, EML6,
CTSLP2, RP11-484L7.2, CLN5, AC026248.1, CFAP206, C1orf141, MARK2P4, TPTE2P2, STK31, KLRD1, AC008132.13, PLEKHA1, SNTN, WFDC11, RP11-139G7.1, RORB, RP11-762H8.2, AP006285.1, AP006285.2, GBP6, APELA, CCDC38, FAM227A, HTN1, RP11-19N8.2,
NFX1, SLFN12L, MTCO3P21, CDH7, FBXW12, LCLAT1, ZSCAN30, KLF8, PDZD9, TTC7B, RP11-35D5.4, MGAT4C, CFAP92, AL023875.1, ZYG11A, SFT2D3, UNC13C, ANKRD20A19P, TIGD1, ASPA, MAGI2, ZNHIT3, GPR26, NWD1, PLEKHD1,
RP11-169L17.3, EPPIN, RP11-451G4.2, RP11-749H20.3, NEK5, BAGE2, SEC14L6, POU5F2, CDK4P1, CNR2, CEACAMP10, SLC24A2, RP11-179A10.2, ACBD7, ZNF37A, COL19A1, PDE11A, PLSCR5, CD300LD, FGF12, MCF2L2, ARHGAP28, ZNF445, RP11-467M13.3, ADCY8,
TBX5, CCDC122, CLCN3P1, SCD5, ZNF891, LCMT2, INTU, TMCO5A, CCDC144BP, LPIN1, ZNF626, MYO15A, HYDIN, SIGLEC15, GYG2P1, MDGA2, ZNF225, ATP5F1AP10, SLC16A7, ATAD3C, RP11-809N15.3, KIF6, RPS3AP24, EFHC1, LECT2,
NPAP1, CTD-2179L22.1, ERICH3, ZNF562, STPG2, AP003068.18, SRARP, RP11-386B13.1, AC009060.1, MTCO1P43, ZNF774, TTC34, SSTR2, YWHAQP5, EFCAB10, CLLU1, AKR1B15, CACNG8, CFAP221, RP11-266L9.1, FYB2, ASB18, FAM47E, OLA1P3, CTCFL,
RP1-217P22.2, ZNF333, OR10K2, LDHAL6CP, RP11-805L22.2, ADGRD2, SCART1, TNFRSF9, SUCLG2P4, PGBD4, RPL7P34, PRORY, WDR17, CCDC81, RP11-531F16.3, AP4S1, ACOXL, AC027612.3, C2orf92, WHAMMP3, LRRC69, CTD-2206N4.4, ZNF675, PINLYP, SLC9A4,
MORN3, CCDC30, DRC8, TMPRSS12, PATE2, TRIM64B, RILPL1, USP8, CNDP1, CTD-2554C21.2, PUS7L, RP11-462B18.1, GRM7, AL022344.2, RP11-203I2.2, FAM151B, NDE1P2, ZNF660, RBM46, ARHGAP22, TAAR5, SZT2, RAD51AP1P1, OR4A46P, ZNF667
